SYMPK (Homo sapiens): relations recorded in MSigDB transcription factor motif sets

SYMPK has its expression controlled by AR; FOXM1; GATA2; GTF3A; HNF4A; NRF1; PITX2; SP1; STAT1; STAT5A; STAT5B.